# HP_FETAL_PERICARDIAL_EFFUSION

Organism: Homo sapiens
Source: MSigDB 2026.2.Hs, Human Phenotype Ontology

Fetal pericardial effusion. An abnormal accumulation of fluid in which the heart is partially or completely surrounded by fluid that is seen in all views and the thickness of the fluid as observed by prenatal ultrasound is above age-dependent norms. [PMID:16098320, PMID:33781717]

Members (9):
CRB2, HNRNPK, LARS2, MDFIC, NEXN, RHD, THOC2, THSD1, TRA2B

Exact source: HP:0025671
